sclerotome development
Danio rerio, ZFIN single-gene phenotypes, by affected structure or process

The progression of the sclerotome over time, from its initial formation to the mature structure. The sclerotome is the portion of the somite that will give rise to a vertebra.

Identifier: GO:0061056
Parent terms: is a mesenchyme development; part of somite development
Aspect: biological process

Genes whose perturbation gives this phenotype (4):
- dlc (deltaC): (process quality) dlc<tit446/+> (AB) ZDB-PUB-140919-8
- tbx6 (T-box transcription factor 6): (disrupted) tbx6<te314a/te314a> ZDB-PUB-071211-1
- notch3 (notch receptor 3): (process quality) notch3<fh332/fh332> ZDB-PUB-140919-8; (process quality) AB + MO6-notch3 ZDB-PUB-140919-8; (process quality) WT + MO6-notch3 ZDB-PUB-140919-8
- dld (deltaD): (process quality) AB + MO2-dld ZDB-PUB-140919-8
